Set: GOMF_CHITIN_BINDING
Species: Mus musculus
Database: MSigDB 2026.2.Mm, GO molecular function
Description: chitin binding
Exact source: GO:0008061

Members (11):
- Chil4 (chitinase-like 4)
- Fibcd1 (fibrinogen C domain containing 1)
- Chia1 (chitinase, acidic 1)
- Chil5 (chitinase-like 5)
- Chil3 (chitinase-like 3)
- Chi3l1 (chitinase 3 like 1)
- Chil6 (chitinase-like 6)
- Ctbs (chitobiase)
- Ovgp1 (oviductal glycoprotein 1)
- Chid1 (chitinase domain containing 1)
- Chit1 (chitinase 1)
